Organism: Homo sapiens
Source: Harmonizome dataset HMDB Metabolites of Enzymes
Set type: metabolite
Association: protein-metabolite associations by manual literature curation
Measurement: association by literature curation

Genes (39):
- B3GALT5 (beta-1,3-galactosyltransferase 5)
- B3GNT5 (UDP-GlcNAc:betaGal beta-1,3-N-acetylglucosaminyltransferase 5)
- CD1A (CD1a molecule)
- CD1B (CD1b molecule)
- CD1C (CD1c molecule)
- CD1D (CD1d molecule)
- CD1E (CD1e molecule)
- CPTP (ceramide-1-phosphate transfer protein)
- GBA2 (glucosylceramidase beta 2)
- GBGT1 (globoside alpha-1,3-N-acetylgalactosaminyltransferase 1 (FORS blood group))
- GLTP (glycolipid transfer protein)
- GLTPD2 (glycolipid transfer protein domain containing 2)
- GM2A (ganglioside GM2 activator)
- GPAA1 (glycosylphosphatidylinositol anchor attachment 1)
- LBP (lipopolysaccharide binding protein)
- NPC2 (NPC intracellular cholesterol transporter 2)
- PIGA (phosphatidylinositol glycan anchor biosynthesis class A)
- PIGB (phosphatidylinositol glycan anchor biosynthesis class B)
- PIGC (phosphatidylinositol glycan anchor biosynthesis class C)
- PIGF (phosphatidylinositol glycan anchor biosynthesis class F)
- PIGG (phosphatidylinositol glycan anchor biosynthesis class G (EMM blood group))
- PIGH (phosphatidylinositol glycan anchor biosynthesis class H)
- PIGK (phosphatidylinositol glycan anchor biosynthesis class K)
- PIGL (phosphatidylinositol glycan anchor biosynthesis class L)
- PIGM (phosphatidylinositol glycan anchor biosynthesis class M)
- PIGN (phosphatidylinositol glycan anchor biosynthesis class N)
- PIGO (phosphatidylinositol glycan anchor biosynthesis class O)
- PIGP (phosphatidylinositol glycan anchor biosynthesis class P)
- PIGQ (phosphatidylinositol glycan anchor biosynthesis class Q)
- PIGS (phosphatidylinositol glycan anchor biosynthesis class S)
- PIGT (phosphatidylinositol glycan anchor biosynthesis class T)
- PIGU (phosphatidylinositol glycan anchor biosynthesis class U)
- PIGV (phosphatidylinositol glycan anchor biosynthesis class V)
- PIGW (phosphatidylinositol glycan anchor biosynthesis class W)
- PIGX (phosphatidylinositol glycan anchor biosynthesis class X)
- PIGY (phosphatidylinositol glycan anchor biosynthesis class Y)
- PIGZ (phosphatidylinositol glycan anchor biosynthesis class Z (Gwada blood group))
- PLEKHA8 (pleckstrin homology domain containing A8)
- PLEKHA8P1 (pleckstrin homology domain containing A8 pseudogene 1)

Gene list: Ganglioside GT3 (d18:0/26:0)
Link: http://www.hmdb.ca/metabolites/HMDB12065
